Organism: Homo sapiens
Source: DISEASES (Jensen lab), knowledge channel; confidence from 1 to 5

Genes annotated directly (3):
- MAPT (microtubule associated protein tau): confidence 4, AmyCo | confidence 5, MedlinePlus
- SNCA (synuclein alpha): confidence 4, AmyCo | confidence 5, MedlinePlus
- APP (amyloid beta precursor protein): confidence 4, AmyCo

Genes annotated directly: confidence 5, MedlinePlus (36):
HTR2A, SNCB, GABRB3, C4A, RTN4R, SYN2, DRD2, NPAS2, YWHAE, APOE, CRY2, GABRA4, AKT1, GABRA5, TOP3B, DGCR2, CHMP2B, OLIG2, DGCR8, SLC6A4, OPN4, GABRB1, COMT, ABCA13, MIR137,
PER2, GABRR3, ABCB7, BMAL1, CLOCK, GABRR1, NRXN1, GRN, NOS1AP, ZDHHC8, GBA1

Further genes annotated to more specific terms (45):
A2M ABCA7 ADAM10 AGRN APCS C1QA C1QB C1QC C3 CLU CST3 CTSB CTSD DBH DBN1 DNMT1 GPC1 GSK3A GSK3B HNRNPA1 HNRNPA2B1 HSPG2 HTT IL6 ITM2B
MECP2 MT-ND1 MT-ND2 NOTCH3 PPP5C PRNP PSEN1 PSEN2 RALGPS2 SDC1 SDC2 SDC3 SERPINA3 SORL1 TIMM8A TM2D3 TREM2 UNC5C VCP YWHAZ

Term: cognitive disorder
A disease of mental health that affects cognitive functions including memory processing, perception and problem solving.
Identifier: DOID:1561
Synonyms: Clerambault syndrome; cognition disorder; Cognition Disorders; cognitive disease; Delirium, Dementia, Amnestic, Cognitive Disorders; Kandinsky Syndrome
Parent terms: is a disease of mental health
Child terms with annotated genes: Huntington's disease (1); dementia (52); anxiety disorder (3); psychotic disorder (24); mood disorder (7)
